Compounds and their targets, Probes & Drugs
Organism: Homo sapiens
Each line gives the genes, then the name.

CD274 (biochemical pActivity 4.23) -> PROTAC PD-L1 degrader-1
CD274 (biochemical pActivity 4.56); PDCD1 (biochemical pActivity 4.56) -> WAY-232409
CD274 (biochemical pActivity 4.56); PDCD1 (biochemical pActivity 4.56) -> PD-1/PD-L1-IN-14
CD274 (biochemical pActivity 6.26) -> PD-1/PD-L1 inhibitor 1
CD274 (biochemical pActivity 6.29) -> (D)-PPA 1 (TFA)
CD274 (biochemical pActivity 6.71); PDCD1 (biochemical pActivity 6.71) -> PD141178
CD274 (biochemical pActivity 6.71); PDCD1 (biochemical pActivity 6.71) -> PD141202
CD274 (biochemical pActivity 6.71); PDCD1 (biochemical pActivity 6.71) -> PROTAC PD-L1 degrader-2
CD274 (biochemical pActivity 6.77); PDCD1 (biochemical pActivity 6.77) -> PD141191
CD274 (biochemical pActivity 6.84); PDCD1 (biochemical pActivity 6.84) -> PD141181
CD274 (biochemical pActivity 6.84); PDCD1 (biochemical pActivity 6.84; cellular pActivity 6.84) -> BMS-8
CD274 (biochemical pActivity 6.87); PDCD1 (biochemical pActivity 6.87) -> PD141180
CD274 (biochemical pActivity 6.91); PDCD1 (biochemical pActivity 6.91) -> PD141201
CD274 (biochemical pActivity 6.92); PDCD1 (biochemical pActivity 6.92) -> PD141200
CD274 (biochemical pActivity 6.93); PDCD1 (biochemical pActivity 6.93) -> PD141194
CD274 (biochemical pActivity 6.94); PDCD1 (biochemical pActivity 6.94) -> PD-L1-IN-1
CD274 (biochemical pActivity 6.94); PDCD1 (biochemical pActivity 6.94) -> PD225334
CD274 (biochemical pActivity 6.99); PDCD1 (biochemical pActivity 6.99) -> PD141179
CD274 (biochemical pActivity 6.99); PDCD1 (biochemical pActivity 6.99) -> PD141197
CD274 (biochemical pActivity 6.9; cellular pActivity 6.48); PDCD1 (biochemical pActivity 6.9; cellular pActivity 6.48) -> LH1306
CD274 (biochemical pActivity 7.0); PDCD1 (biochemical pActivity 7.0) -> PD141189
CD274 (biochemical pActivity 7.01); PDCD1 (biochemical pActivity 7.01) -> PD141193
CD274 (biochemical pActivity 7.04); PDCD1 (biochemical pActivity 7.04) -> PD-1/PD-L1 inhibitor 1
CD274 (biochemical pActivity 7.04; cellular pActivity 7.04); PDCD1 (biochemical pActivity 7.04; cellular pActivity 7.04) -> PD-1-IN-22
CD274 (biochemical pActivity 7.1); PDCD1 (biochemical pActivity 7.1) -> BMS-200
CD274 (biochemical pActivity 7.15; cellular pActivity 6.92); PDCD1 (biochemical pActivity 8.21) -> S4-1
CD274 (biochemical pActivity 7.21); PDCD1 (biochemical pActivity 7.21) -> YPD-30 maleate
CD274 (biochemical pActivity 7.22; cellular pActivity 7.9); PDCD1 (biochemical pActivity 7.22; cellular pActivity 7.9) -> NP19
CD274 (biochemical pActivity 7.25); PDCD1 (biochemical pActivity 7.25) -> BMS-1166-N-piperidine-COOH
CD274 (biochemical pActivity 7.28); PDCD1 (biochemical pActivity 7.28) -> PD141192
CD274 (biochemical pActivity 7.35); PDCD1 (biochemical pActivity 7.35) -> PD141195
CD274 (biochemical pActivity 7.39); PDCD1 (biochemical pActivity 7.39) -> Phenylate derivative 2
CD274 (biochemical pActivity 7.41); PDCD1 (biochemical pActivity 7.41) -> PROTAC PD-1/PD-L1 degrader-1
CD274 (biochemical pActivity 7.55); PDCD1 (biochemical pActivity 7.55) -> PDL1 degrader-2
CD274 (biochemical pActivity 7.58); PDCD1 (biochemical pActivity 7.58) -> PD141196
CD274 (biochemical pActivity 7.6); PDCD1 (biochemical pActivity 7.6) -> PD141182
CD274 (biochemical pActivity 7.72); PDCD1 (biochemical pActivity 7.72) -> PD-1-IN-24
CD274 (biochemical pActivity 7.74); PDCD1 (biochemical pActivity 7.74) -> Phenylate derivative 1
CD274 (biochemical pActivity 7.75); PDCD1 (biochemical pActivity 7.75) -> MAX-10181
CD274 (biochemical pActivity 7.78); PDCD1 (biochemical pActivity 7.78) -> LP23
